# negative regulation of nucleocytoplasmic transport

Organism: Homo sapiens
Source: Harmonizome dataset GO Biological Process Annotations 2023
Set type: biological process
Association: gene-biological process associations from curated gene annotations
Measurement: association by literature curation

Any process that stops, prevents, or reduces the frequency, rate or extent of the directed movement of substances between the cytoplasm and the nucleus. (Gene Ontology, GO_0046823)

Genes (15):
- APOD (apolipoprotein D)
- BARD1 (BRCA1 associated RING domain 1)
- CHP1 (calcineurin like EF-hand protein 1)
- MDFIC (MyoD family inhibitor domain containing)
- NUP153 (nucleoporin 153)
- PARK7 (Parkinsonism associated deglycase)
- RAB23 (RAB23, member RAS oncogene family)
- RANGAP1 (Ran GTPase activating protein 1)
- S100G (S100 calcium binding protein G)
- SIRT6 (sirtuin 6)
- SP100 (SP100 nuclear body protein)
- SUFU (SUFU negative regulator of hedgehog signaling)
- SUMO1 (small ubiquitin like modifier 1)
- TPR (translocated promoter region, nuclear basket protein)
- UFM1 (ubiquitin fold modifier 1)

Link: http://amigo.geneontology.org/amigo/term/GO_0046823
